microRNA set: regulation of proteasomal ubiquitin-dependent protein catabolic process
Species: Mus musculus
Database: miEAA, miRPathDB GO Biological process mature

microRNAs (2):
mmu-miR-1960 mmu-miR-682
